Organism: Homo sapiens
Source: Enrichr library ClinVar 2025
Set type: genes associated with a disease
Resource: https://www.ncbi.nlm.nih.gov/clinvar/

Genes (26):
ALPL BMP1 CCDC134 COL1A1 COL1A2 CREB3L1 CRTAP EIF2B2 FKBP10 IFITM5 LRP5 MBTPS2 P3H1 P4HB PGGHG PLOD2 PLS3 PPIB SERPINF1 SERPINH1 SP7 SPARC TENT5A TMEM38B WNT1
XYLT2

Gene list: OSTEOGENESIS IMPERFECTA
